GO term: interleukin-9 receptor activity
Species: Mus musculus
Database: Gene Ontology annotations
Description: Combining with interleukin-9 and transmitting the signal from one side of the membrane to the other to initiate a change in cell activity.
Identifier: GO:0004919
Synonyms: IL-9 receptor activity; IL-9R
Parent terms: is a cytokine receptor activity
Aspect: molecular function
Evidence codes: IBA biological aspect of ancestor; IGI genetic interaction; ISO sequence orthology

Genes annotated directly (1):
- Il9r (interleukin 9 receptor): enables, IGI with Il9 PMID:30082831; IBA; ISO
